Organism: Homo sapiens
Source: Harmonizome dataset GAD Gene-Disease Associations
Set type: disease
Association: gene-disease associations curated from genetic association studies
Measurement: genetic association by data aggregation from genome-wide association and other genetic association studies

Genes (35):
- HLA-DQB1 (major histocompatibility complex, class II, DQ beta 1)
- KIR2DP1 (killer cell immunoglobulin like receptor, two Ig domains pseudogene 1)
- KIR2DS4 (killer cell immunoglobulin like receptor, two Ig domains and short cytoplasmic tail 4 (gene/pseudogene))
- KIR2DS5 (killer cell immunoglobulin like receptor, two Ig domains and short cytoplasmic tail 5)
- TNF (tumor necrosis factor)
- KIR2DS2 (killer cell immunoglobulin like receptor, two Ig domains and short cytoplasmic tail 2)
- KIR3DL1 (killer cell immunoglobulin like receptor, three Ig domains and long cytoplasmic tail 1)
- KIR3DL2 (killer cell immunoglobulin like receptor, three Ig domains and long cytoplasmic tail 2)
- IL10 (interleukin 10)
- KIR2DS1 (killer cell immunoglobulin like receptor, two Ig domains and short cytoplasmic tail 1)
- KIR2DL3 (killer cell immunoglobulin like receptor, two Ig domains and long cytoplasmic tail 3)
- KIR3DL3 (killer cell immunoglobulin like receptor, three Ig domains and long cytoplasmic tail 3)
- IL1A (interleukin 1 alpha)
- HLA-DRB1 (major histocompatibility complex, class II, DR beta 1)
- KIR3DP1 (killer cell immunoglobulin like receptor, three Ig domains pseudogene 1)
- HLA-C (major histocompatibility complex, class I, C)
- IFNG (interferon gamma)
- IL6 (interleukin 6)
- KIR2DL2 (killer cell immunoglobulin like receptor, two Ig domains and long cytoplasmic tail 2)
- IL1RN (interleukin 1 receptor antagonist)
- IL1R1 (interleukin 1 receptor type 1)
- TGFB1 (transforming growth factor beta 1)
- HLA-B (major histocompatibility complex, class I, B)
- KIR2DL5A (killer cell immunoglobulin like receptor, two Ig domains and long cytoplasmic tail 5A)
- IL4R (interleukin 4 receptor)
- IL4 (interleukin 4)
- KIR2DL5B (killer cell immunoglobulin like receptor, two Ig domains and long cytoplasmic tail 5B)
- IL12B (interleukin 12B)
- KIR2DS3 (killer cell immunoglobulin like receptor, two Ig domains and short cytoplasmic tail 3)
- KIR2DL1 (killer cell immunoglobulin like receptor, two Ig domains and long cytoplasmic tail 1)
- IL2 (interleukin 2)
- KIR3DS1 (killer cell immunoglobulin like receptor, three Ig domains and short cytoplasmic tail 1)
- KIR2DL4 (killer cell immunoglobulin like receptor, two Ig domains and long cytoplasmic tail 4)
- HLA-A (major histocompatibility complex, class I, A)
- IL1B (interleukin 1 beta)

Gene set: leptospirosis; swamp fever
disease cluster belonging to disease group infection (Genetic Association Database)
